Organism: Rattus norvegicus
Source: NCI-Nature Pathway Interaction Database, Enrichment Map gene sets
Note: members projected from human orthologs

Genes (24):
- Jun (Jun proto-oncogene, AP-1 transcription factor subunit)
- Elk1 (ETS transcription factor ELK1)
- Mapk3 (mitogen activated protein kinase 3)
- Gna14 (G protein subunit alpha 14)
- Gnai2 (G protein subunit alpha i2)
- Gnai1 (G protein subunit alpha i1)
- S1pr2 (sphingosine-1-phosphate receptor 2)
- Mapk8 (mitogen-activated protein kinase 8)
- Gna13 (G protein subunit alpha 13)
- Pak1 (p21 (RAC1) activated kinase 1)
- Mapk14 (mitogen activated protein kinase 14)
- Gnaz (G protein subunit alpha z)
- Rhoa (ras homolog family member A)
- Gna11 (G protein subunit alpha 11)
- Rac1 (Rac family small GTPase 1)
- Cdh5 (cadherin 5)
- Gnaq (G protein subunit alpha q)
- Irs1 (insulin receptor substrate 1)
- Gnai3 (G protein subunit alpha i3)
- Gna12 (G protein subunit alpha 12)
- Fos (Fos proto-oncogene, AP-1 transcription factor subunit)
- Gnao1 (G protein subunit alpha o1)
- Mapk1 (mitogen activated protein kinase 1)
- Gna15 (G protein subunit alpha 15)

Pathway: S1P2 pathway
